Organism: Mus musculus
Source: Alliance of Genome Resources curated wild-type expression
Aspect: anatomical structure

Genes expressed here (1):
- Nefm (neurofilament, medium polypeptide): (TS26, immunohistochemistry) PMID:21219475

Structure: facial nerve chorda tympani branch
Identifier: EMAPA:18217
Parent terms: part of facial nerve
